Organism: Homo sapiens
Source: ChEA3 tissue library, ovary
Content: genes co-expressed with the factor in samples of this tissue

Co-expressed genes (300):
FCGR2A, CTC1, STAB1, CYBC1, ITGB2, ADCY9, TMC5, MAPK9, CSKMT, NOTCH1, ABTB1, CSF2RB, CDC5L, NBEAL2, SCAND3, MYO9B, WDR74, CYTH4, PTK2B, JAK3, ARHGAP45, SH2D3C, DACT3, PREX1, HK3,
GAK, STAT5A, PGS1, KDM4B, MYO1G, SETD1B, HES7, MAU2, TYMP, AKNA, DENND3, CD93, GMIP, TMC8, TNFRSF14, FMNL1, LRP1, TAF1D, ADAM8, NOP56, CHFR, D2HGDH, DOCK8, HINT3, ATP2A3,
SIPA1, SLC43A2, GRK2, PIK3R5, FGR, NLRC5, HNRNPA1L3, PRKD2, CORO1A, LRRC25, ITGAL, SASH3, ADCY7, CST3, SH3BP2, ITGAX, LCP2, PSD4, CCDC88B, STXBP2, SBF1, FBLN2, SH3TC1, PCNX3, PLXND1,
H2BP1, TBC1D10C, PARP10, PRMT2IP, PLXNB2, AC016739.2, KMT2B, TNFRSF1A, ARHGAP30, GPR68, TOM1, SIAE, PIK3CD, MIB2, CCDC88C, SNHG33, CLDN5, DPP9, VEGFB, DYSF, NCOR2, ARHGEF10L, NLRC3, RBM14-RBM4, SLC15A3,
DOK3, BRD4, RXRA, IKZF1, MRNIP, TBC1D22A, MYO1F, TLE3, FCGRT, PLEKHO2, PNPLA6, SLC12A7, NCF4, FOXK1, CICP14, TMEM127, ELL, PIGL, PLXNA1, NRROS, JMJD7-PLA2G4B, DENND4B, SLC45A4, RNPEPL1, OBSCN,
MEGF6, ADGRA2, LFNG, H2AC18, TECPR1, NCF1C, TNK2, HDAC5, ARHGAP9, RIPOR3, BANP, PLCB2, ARRB2, RENBP, RAPGEF1, WDR24, DNAJC5, MAST3, MEF2D, AHDC1, MNT, FBXL14, C1QC, NPEPL1, KMT2D,
CSF1R, INF2, ALOX5, ADORA2A, FTH1P2, UBAP2L, SRCAP, RFX1, PKD1P1, ITGAM, VWF, HDAC4, VAV1, ZZEF1, MED16, KLHL6, ATG16L2, CTBP1, RP11-206L10.2, WDFY4, TYROBP, DBP, TRAPPC12, WFS1, DTX2P1,
FGFRL1, TAGAP, ADAMTS2, AC127070.1, ARHGAP4, GUK1, LRPAP1, LIMD2, NOD2, CTDSP1, CSK, ATP13A1, TTYH3, LRP5, CSNK1G2P1, MGAT1, MAN2B2, RASAL3, ZNF710, DGKA, CD37, TPCN2, LMTK1, PCSK7, SEPTIN1,
C19orf48P, SGSH, ESCO1, DIP2A, MYO15B, KLF13, PECAM1, KANSL1, KIAA0513, ULK1, PGGHG, TNFRSF25, ABCA2, FAM20C, ANKRD13D, HCK, NACC2, DGKQ, SEMA4D, EHMT1, MGAT3, GTPBP1, PTPRCAP, GIGYF1, MICALL2,
MICAL1, NCKAP1L, PACS2, KDM6B, CXXC1, S1PR3, SLC26A1, CIAO3, BAZ2A, DTX2, ZAP70, SLCO2B1, TRIM41, RP11-475C16.1, HDAC10, TNFRSF4, GRIFIN, TMEM175, RALGDS, LILRB1, LRP3, PKN1, GMPPB, FAM157A, EFEMP2,
RAD9A, THEMIS2, RARA, DCAF15, RNF44, TSC2, PASK, KDM2B, S1PR4, PSMB10, MMP9, VPS51, SHANK3, TBC1D17, GGA2, IL4I1, ARHGAP27, LTBP3, WDR90, GAA, CCAR1, NFATC1, SEMA4A, ANAPC2, TRABD,
FEM1A, FERMT3, CPNE5, PPP1R26P1, ITGB7, PRR12, RBM33, PLXNB1, MOB3A, ARHGEF1, LIMS2, MZB1, FCGR3A, RNH1, SPECC1L-ADORA2A, IGHG3, CORO7, TLR6, TMEM107, ADAMTSL2, ZNF316, CTD-2192J16.24, KLHL26, PTAFR, NEURL4

Transcription factor: ZNF75A (zinc finger protein 75A)
